Organism: Mus musculus
Source: Alliance of Genome Resources curated wild-type expression
Aspect: anatomical structure

Genes expressed here (4):
- Cripto (cripto, EGF-CFC family member): (TS13, RNA in situ) PMID:10640699; (TS13, immunohistochemistry) PMID:10640699
- Gata4 (GATA binding protein 4): (TS13, RNA in situ) PMID:8045339; (TS12, immunohistochemistry) PMID:8045339
- Smpx (small muscle protein, X-linked): (TS15, RNA in situ) PMID:10882515
- Tnnc1 (troponin C, cardiac/slow skeletal): (TS12, RNA in situ) PMID:8045339

Structure: bulbus cordis caudal half cardiac muscle
Identifier: EMAPA:16337
Parent terms: part of bulbus cordis caudal half; part of bulbus cordis cardiac muscle
